# RIPK1 (receptor interacting serine/threonine kinase 1)

Organism: Homo sapiens
Source: KEA3, STRING.bind library
Content: physical partners from STRING

Interacting proteins (98):
A1BG-AS1, AKT1, ANGPTL8, AR, BAG4, BCL10, BIRC2, BIRC3, BIRC6, BIRC7, BIRC8, CASK, CASP10, CASP2, CASP3, CASP8, CD14, CFLAR, CHUK, CLIP3, CLIP4, CRADD, CSNK1A1, CYLD, DIABLO,
DLG5, FADD, FAF1, FAS, FASLG, GRID2IP, HSP90AA1, HSP90AB1, HSPA1A, HSPA1L, HSPA5, HSPA8, HSPA9, IFIH1, IGDCC3, IKBKB, IKBKG, LNX1, LTA, LY96, MADD, MAGI3, MALT1, MAP3K3, MAP3K5,
MAP3K7, MAVS, MLKL, NOX1, PATJ, PDPK1, PDZD2, PIDD1, PRKCI, PRKCZ, RBCK1, RFK, RIGI, RIPK3, RNF135, RNF31, SGK3, SHARPIN, SQSTM1, STAT1, TAB1, TAB2, TAB3, TANK, TAX1BP1,
TICAM1, TICAM2, TLR3, TLR4, TNF, TNFAIP3, TNFRSF10A, TNFRSF10B, TNFRSF1A, TNFRSF1B, TNFRSF25, TNFSF10, TNFSF12, TRADD, TRAF1, TRAF2, TRAF3, TRAF5, TRAF6, TRIM25, USP21, XIAP, ZBP1
